Organism: Caenorhabditis elegans
Source: Alliance of Genome Resources disease annotations
Evidence codes: IEA electronic annotation

Associated genes (2):
- lin-2 (Protein lin-2): implicated via orthology, IEA based on CASK (Hsa)
- dpy-22 (Mediator of RNA polymerase II transcription subunit 12): implicated via orthology, IEA based on MED12 (Hsa)

Disease: FG syndrome
A syndrome characterized by retardation, hyperactivity, hypotonia, broad thumbs, big first toes and a characteristic facial appearance including macrocephaly and has an X-linked recessive inheritance pattern.
Identifier: DOID:14711
Synonyms: FGS; Keller syndrome; OKS; Opitz-Kaveggia syndrome
Parent terms: is a X-linked recessive disease; is a imperforate anus; is a syndrome; is a Constipation; is a Agenesis of Corpus Callosum; is a Muscle Hypotonia; is a X-Linked Intellectual Developmental Disorders
